phospholipase C activator activity
Sus scrofa, Gene Ontology annotations

Binds to and increases the activity of the enzyme phospholipase C.

Identifier: GO:0160185
Parent terms: is a phospholipase activator activity
Aspect: molecular function
Evidence codes: IEA electronic annotation

Genes annotated directly (2):
- PDGFRA (platelet derived growth factor receptor alpha): enables, IEA
- PDGFRB (platelet derived growth factor receptor beta): enables, IEA
